Organism: Homo sapiens
Source: CellMarker 2.0
Tissue: Fetal kidney
Condition: normal

Marker genes (4):
- GP6 (glycoprotein VI platelet): experiment (PMID 31604275)
- HBM (hemoglobin subunit mu): experiment (PMID 31604275)
- HBZ (hemoglobin subunit zeta): experiment (PMID 31604275)
- ITGB3 (integrin subunit beta 3): experiment (PMID 31604275)

Cell type: MK/eryth cell, Fetal kidney
Papers: Spatiotemporal immune zonation of the human kidney. Science (New York, N.Y.) 2019 (PMID 31604275)
